Organism: Homo sapiens
Source: ChEA3 tissue library, brain
Content: genes co-expressed with the factor in samples of this tissue

Co-expressed genes (300):
GPSM1, TMEM132A, H1-0, RPL12P30, APC2, CELF3, PTPRS, TMEM259, PRRC2A, KIF15, IGLON5, RPL7L1P11, POLA1, LLGL1, TTYH3, SREBF2, B4GALNT4, POM121L8P, AC005014.5, AGRN, NLGN2, ARHGAP33, SHC2, OSBPL7, SDC3,
DDR1, RAI1, SGTA, CACNG7, CELSR3, ATN1, CNTFR, CACNA1H, PRRC2B, CLIP2, UBA1, CACNG4, DCHS1, PLXNB1, BAG6, MAZ, CADM4, PLCG1, CAMSAP3, ASIC4, SGSM2, FADS2, MAGED4B, PRKCSH, DPYSL3,
LRRC4B, HIP1R, CELSR2, GPC1, ATXN2L, EFNA2, TNPO2, MEGF8, DMPK, DEPDC1B, EEF2, AC104451.2, MYO15B, SBF1, SCARB2, GRIK5, GNB1, PLXNB2, OBSL1, GPR45, MMP15, DHRS9, KIF21B, MATCAP1, SEMA6C,
NYAP1, BTBD2, TNRC18, DTX1, ADAMTS10, PLPPR3, LENG8, RUSF1, GDI1, EVL, STRN4, ACAP3, YWHAQ, MEIS3, CRMP1, MAGED4, SBK1, PACS2, BAHCC1, AC011753.6, NDOR1, L1CAM, NUMA1, RANBP6, PLPPR2,
FSCN1, ARFGAP1, MYO9B, SLC9A3, FASN, ITGA6, CIRBP, WDR6, AKT1, PKN1, TMEM94, AKAP8L, CIC, SNRNP70, TLCD3B, GNAS, ADGRB2, SCAF1, DOT1L, CIZ1, NCAM1, PALM, MAST1, ZNF682, GRIN2D,
TSSK5P, EVI5L, CHERP, ZMIZ1, ZSWIM8, PLXNA1, SEPTIN3, INTS1, ZNF853, TIMP2, ANO8, MIB2, SELENON, TESK1, PRR36, SPEG, RP11-331F4.1, PHF1, LDB1, PRR12, TUBB3, PRKAA1, TUBGCP6, NRBP2, SLC35E2B,
RP11-277P12.6, ZNF358, LTBP4, DDX17, RASA4, OGFR, MGRN1, KIF26A, HDAC10, CPSF1, OLFM2, PODXL2, CELF5, MTSS2, VANGL2, DUSP8, DTX3, ANAPC2, SOX8, NLRP1, PHLDB1, PEA15, ZNF865, ABCA3, TUBB2A,
VASH1, SYNGAP1, INA, MLLT6, ADGRL1, D2HGDH, FBXL19, GTF2IP4, PKD1P1, SEC16A, SAMD14, GPC2, NEO1, RAB11B, ASIC1, TRIM28, PCDHGC3, LMTK3, MICAL1, PTOV1, ZMIZ2, PIK3R2, SCRIB, ZNF469, MTCL2,
CD81, PDZD4, TAOK2, PITPNM1, PSAP, NOTCH1, HDAC5, USP20, MAPT, CTIF, ATAT1, NCKAP5L, IRF2BP1, PCBP4, FAM168A, DBN1, NEURL4, DPYSL5, SF3A2, ZC3H7B, NRXN2, DCLK2, AP2B1, IDUA, FBRS,
GPRIN1, PLD3, IGSF3, FXYD6, CHPF, TAF1C, POLR2A, WASH5P, GIGYF1, AL034550.1, GRAMD1A, MAGED1, CAPN10, BCAN, CDH24, MAPK8IP1, TSC2, MAST2, RP11-958N24.1, NPDC1, RGL2, ISLR2, APLP1, SLC34A3, BSG,
CSNK1E, LRP1, CARMIL3, GNG2, SRRM2, RTP5, RP11-40C6.2, CSPG5, IFT140, KDM5C, TDRP, RHPN1, MAN2C1, KIF1A, GTPBP1, USP5, EXOC7, U2AF2, SYMPK, ULK1, CCAR2, RAVER1, PACS1, SLC25A29, KAT2A,
USP11, LHFPL4, BASP1, SLC22A17, FZR1, CHD3, RUSC2, NSMF, DENND4B, XAB2, RALGDS, CCDC78, MVB12B, ARHGEF2, GGT7, CROCC, TNK2, KDM6B, C2CD4C, WDR82, SIN3B, SHD, NXPH4, FAM219A, BRSK1

Transcription factor: EBF4 (EBF transcription factor 4)
